Organism: Mus musculus
Source: Mouse Genome Informatics, Mammalian Phenotype annotations of single-gene genotypes

Genes whose perturbation gives this phenotype (6):
- Cdh23 (cadherin related 23 (otocadherin)): Cdh23<v-Alb>/Cdh23<v-Alb> PMID:11138008
- Celsr1 (cadherin, EGF LAG seven-pass G-type receptor 1): Celsr1<Crsh>/Celsr1<Crsh> PMID:12842012; Celsr1<Scy>/Celsr1<Scy> PMID:12842012
- Pcdh15 (protocadherin 15): Pcdh15<tm2.1Mll>/Pcdh15<tm2.1Mll> PMID:21427143
- Pdzd7 (PDZ domain containing 7): Pdzd7<tm1a(EUCOMM)Wtsi>/Pdzd7<tm1a(EUCOMM)Wtsi> PMID:24334608
- Ptk7 (PTK7 protein tyrosine kinase 7): Ptk7<Gt(Betageo)1Matl>/Ptk7<Gt(Betageo)1Matl> PMID:15229603
- Ush1g (USH1 protein network component sans): Ush1g<tm1.2Ugds>/Ush1g<tm1.2Ugds> PMID:21436032

Phenotype: abnormal outer hair cell kinocilium location or orientation
outer hair cell kinocilia are displaced from the normal position and/or do not orient in a typical pattern
Identifier: MP:0030961
Synonyms: abnormal OHC kinocilium location or orientation; mispositioned OHC kinocilia; mispositioned outer hair cell kinocilia
Parent terms: is a abnormal outer hair cell kinocilium morphology
